resistance to chemicals: decreased (sodium fluoride)
Saccharomyces cerevisiae S288C, Saccharomyces Genome Database phenotype annotations

Parent terms: is a resistance to chemicals: decreased

Genes whose perturbation gives this phenotype (134):
- NCL1 (tRNA (cytosine-C5-)-methyltransferase): null, systematic mutation set, increased sensitivity to the lowest observed adverse effect level (LOAEL) of NaF relative to wt PMID:32670247
- VPS36 (ESCRT-II subunit protein VPS36): null, systematic mutation set, increased sensitivity to the lowest observed adverse effect level (LOAEL) of NaF relative to wt PMID:32670247
- AFG3 (AAA family ATPase AFG3): null, systematic mutation set, increased sensitivity to the IC25 concentration of NaF relative to wt PMID:32670247
- VMA6 (H(+)-transporting V0 sector ATPase subunit d): null, systematic mutation set, increased sensitivity to the lowest observed adverse effect level (LOAEL) of NaF relative to wt PMID:32670247
- YGR035W-A (uncharacterized protein): null, systematic mutation set, increased sensitivity to the lowest observed adverse effect level (LOAEL) of NaF relative to wt PMID:32670247
- ANP1 (Anp1p): null, systematic mutation set, increased sensitivity to the lowest observed adverse effect level (LOAEL) of NaF relative to wt PMID:32670247
- VPS15 (ubiquitin-binding serine/threonine protein kinase VPS15): null, systematic mutation set, increased sensitivity to the lowest observed adverse effect level (LOAEL) of NaF relative to wt PMID:32670247
- VAM3 (SNAP receptor VAM3): null, systematic mutation set, increased sensitivity to the lowest observed adverse effect level (LOAEL) of NaF relative to wt PMID:32670247
- ARF1 (Arf family GTPase ARF1): null, systematic mutation set, increased sensitivity to the lowest observed adverse effect level (LOAEL) of NaF relative to wt PMID:32670247
- HTL1 (Htl1p): null, systematic mutation set, increased sensitivity to the IC25 concentration of NaF relative to wt PMID:32670247
- ERG4 (delta(24(24(1)))-sterol reductase): null, systematic mutation set, increased sensitivity to the lowest observed adverse effect level (LOAEL) of NaF relative to wt PMID:32670247
- NPR1 (serine/threonine protein kinase NPR1): null, systematic mutation set, increased sensitivity to the IC25 concentration of NaF relative to wt PMID:32670247
- VPS21 (Rab family GTPase VPS21): null, systematic mutation set, increased sensitivity to the lowest observed adverse effect level (LOAEL) of NaF relative to wt PMID:32670247
- SNF8 (ESCRT-II subunit protein SNF8): null, systematic mutation set, increased sensitivity to the lowest observed adverse effect level (LOAEL) of NaF relative to wt PMID:32670247
- VMA2 (H(+)-transporting V1 sector ATPase subunit B): null, systematic mutation set, increased sensitivity to the lowest observed adverse effect level (LOAEL) of NaF relative to wt PMID:32670247
- STP22 (ubiquitin-binding ESCRT-I subunit protein STP22): null, systematic mutation set, increased sensitivity to the lowest observed adverse effect level (LOAEL) of NaF relative to wt PMID:32670247
- VPS1 (dynamin-like GTPase VPS1): null, systematic mutation set, increased sensitivity to the lowest observed adverse effect level (LOAEL) of NaF relative to wt PMID:32670247
- SLT2 (mitogen-activated serine/threonine-protein kinase SLT2): null, systematic mutation set, increased sensitivity to the lowest observed adverse effect level (LOAEL) of NaF relative to wt PMID:32670247
- VMA5 (H(+)-transporting V1 sector ATPase subunit C): null, systematic mutation set, increased sensitivity to the lowest observed adverse effect level (LOAEL) of NaF relative to wt PMID:32670247
- SIN3 (transcriptional regulator SIN3): null, systematic mutation set, increased sensitivity to the lowest observed adverse effect level (LOAEL) of NaF relative to wt PMID:32670247
- YGL007C-A (uncharacterized protein): null, systematic mutation set, increased sensitivity to the lowest observed adverse effect level (LOAEL) of NaF relative to wt PMID:32670247
- MNN10 (alpha-1,6-mannosyltransferase): null, systematic mutation set, increased sensitivity to the IC25 concentration of NaF relative to wt PMID:32670247
- VPS20 (ESCRT-III subunit protein VPS20): null, systematic mutation set, increased sensitivity to the lowest observed adverse effect level (LOAEL) of NaF relative to wt PMID:32670247
- CCR4 (CCR4-NOT core exoribonuclease subunit CCR4): null, systematic mutation set, increased sensitivity to the lowest observed adverse effect level (LOAEL) of NaF relative to wt PMID:32670247
- ATG4 (cysteine protease ATG4): null, systematic mutation set, increased sensitivity to the lowest observed adverse effect level (LOAEL) of NaF relative to wt PMID:32670247
- VPS4 (AAA family ATPase VPS4): null, systematic mutation set, increased sensitivity to the lowest observed adverse effect level (LOAEL) of NaF relative to wt PMID:32670247
- KES1 (oxysterol-binding protein KES1): null, systematic mutation set, increased sensitivity to the IC25 concentration of NaF relative to wt PMID:32670247
- TEF4 (translation elongation factor EF1B gamma): null, systematic mutation set, increased sensitivity to the lowest observed adverse effect level (LOAEL) of NaF relative to wt PMID:32670247
- PIK1 (1-phosphatidylinositol 4-kinase): conditional, classical genetics, permissive temperature (26°C) PMID:11916983
- YDR455C: null, systematic mutation set, increased sensitivity to the lowest observed adverse effect level (LOAEL) of NaF relative to wt PMID:32670247
- CLC1 (clathrin light chain CLC1): null, systematic mutation set, increased sensitivity to the lowest observed adverse effect level (LOAEL) of NaF relative to wt PMID:32670247
- YGP1 (Ygp1p): null, systematic mutation set, increased sensitivity to the IC25 concentration of NaF relative to wt PMID:32670247
- VMA16 (H(+)-transporting V0 sector ATPase subunit c''): null, systematic mutation set, increased sensitivity to the lowest observed adverse effect level (LOAEL) of NaF relative to wt PMID:32670247
- PEP3 (tethering complex subunit PEP3): null, systematic mutation set, increased sensitivity to the lowest observed adverse effect level (LOAEL) of NaF relative to wt PMID:32670247
- NHX1 (bifunctional K:H/Na:H antiporter NHX1): null, systematic mutation set, increased sensitivity to the lowest observed adverse effect level (LOAEL) of NaF relative to wt PMID:32670247
- CRZ1 (DNA-binding transcription factor CRZ1): null, systematic mutation set, increased sensitivity to the IC25 concentration of NaF relative to wt PMID:32670247
- SWF1 (palmitoyltransferase SWF1): null, systematic mutation set, increased sensitivity to the IC25 concentration of NaF relative to wt PMID:32670247
- AGP2 (Agp2p): null, systematic mutation set, increased sensitivity to the lowest observed adverse effect level (LOAEL) of NaF relative to wt PMID:32670247
- SNF7 (ESCRT-III subunit protein SNF7): null, systematic mutation set, increased sensitivity to the lowest observed adverse effect level (LOAEL) of NaF relative to wt PMID:32670247
- VPS25 (ESCRT-II subunit protein VPS25): null, systematic mutation set, increased sensitivity to the lowest observed adverse effect level (LOAEL) of NaF relative to wt PMID:32670247
- GON7 (chromatin DNA-binding EKC/KEOPS complex subunit GON7): null, systematic mutation set, increased sensitivity to the lowest observed adverse effect level (LOAEL) of NaF relative to wt PMID:32670247
- VPS53 (Vps53p): null, systematic mutation set, increased sensitivity to the lowest observed adverse effect level (LOAEL) of NaF relative to wt PMID:32670247
- CHC1 (clathrin heavy chain): null, systematic mutation set, increased sensitivity to the lowest observed adverse effect level (LOAEL) of NaF relative to wt PMID:32670247
- FYV6 (Fyv6p): null, systematic mutation set, increased sensitivity to the IC25 concentration of NaF relative to wt PMID:32670247
- VMA13 (H(+)-transporting V1 sector ATPase subunit H): null, systematic mutation set, increased sensitivity to the IC25 concentration of NaF relative to wt PMID:32670247
- PEX17 (Pex17p): null, systematic mutation set, increased sensitivity to the lowest observed adverse effect level (LOAEL) of NaF relative to wt PMID:32670247
- VMA8 (H(+)-transporting V1 sector ATPase subunit D): null, systematic mutation set, increased sensitivity to the lowest observed adverse effect level (LOAEL) of NaF relative to wt PMID:32670247
- VPS8 (CORVET complex membrane-binding subunit VPS8): null, systematic mutation set, increased sensitivity to the lowest observed adverse effect level (LOAEL) of NaF relative to wt PMID:32670247
- SAC1 (phosphatidylinositol-3-phosphatase SAC1): null, systematic mutation set, increased sensitivity to the IC25 concentration of NaF relative to wt PMID:32670247
- PRS3 (ribose phosphate diphosphokinase subunit PRS3): null, systematic mutation set, increased sensitivity to the IC25 concentration of NaF relative to wt PMID:32670247
- FAP1 (Fap1p): null, systematic mutation set, increased sensitivity to the IC25 concentration of NaF relative to wt PMID:32670247
- CYC3 (holocytochrome c synthase CYC3): null, systematic mutation set, increased sensitivity to the IC25 concentration of NaF relative to wt PMID:32670247
- CHO1 (CDP-diacylglycerol-serine O-phosphatidyltransferase): null, systematic mutation set, increased sensitivity to the lowest observed adverse effect level (LOAEL) of NaF relative to wt PMID:32670247
- IES6 (Ies6p): null, systematic mutation set, increased sensitivity to the lowest observed adverse effect level (LOAEL) of NaF relative to wt PMID:32670247
- YPR099C (uncharacterized protein): null, systematic mutation set, increased sensitivity to the lowest observed adverse effect level (LOAEL) of NaF relative to wt PMID:32670247
- VMA11 (H(+)-transporting V0 sector ATPase subunit c'): null, classical genetics, 5-fold lower IC50 to NaF than wt PMID:32670247; null, systematic mutation set, increased sensitivity to the lowest observed adverse effect level (LOAEL) of NaF relative to wt PMID:32670247
- VMA22 (Vma22p): null, systematic mutation set, increased sensitivity to the lowest observed adverse effect level (LOAEL) of NaF relative to wt PMID:32670247
- IES2 (Ies2p): null, systematic mutation set, increased sensitivity to the lowest observed adverse effect level (LOAEL) of NaF relative to wt PMID:32670247
- HOF1 (formin-binding protein HOF1): null, systematic mutation set, increased sensitivity to the lowest observed adverse effect level (LOAEL) of NaF relative to wt PMID:32670247
- SLA1 (cytoskeletal protein-binding protein SLA1): null, systematic mutation set, increased sensitivity to the IC25 concentration of NaF relative to wt PMID:32670247
- YOR041C: null, systematic mutation set, increased sensitivity to the lowest observed adverse effect level (LOAEL) of NaF relative to wt PMID:32670247
- DAL5 (allantoate permease): null, systematic mutation set, increased sensitivity to the IC25 concentration of NaF relative to wt PMID:32670247
- BUD25 (Bud25p): null, systematic mutation set, increased sensitivity to the lowest observed adverse effect level (LOAEL) of NaF relative to wt PMID:32670247
- MTF1 (RNA polymerase specificity factor): null, systematic mutation set, increased sensitivity to the IC25 concentration of NaF relative to wt PMID:32670247
- VRP1 (Vrp1p): null, systematic mutation set, increased sensitivity to the lowest observed adverse effect level (LOAEL) of NaF relative to wt PMID:32670247
- BRO1 (Bro1p): null, systematic mutation set, increased sensitivity to the lowest observed adverse effect level (LOAEL) of NaF relative to wt PMID:32670247
- GGC1 (Ggc1p): null, systematic mutation set, increased sensitivity to the IC25 concentration of NaF relative to wt PMID:32670247
- PDR12 (ATP-binding cassette multidrug transporter PDR12): null, systematic mutation set, increased sensitivity to the IC25 concentration of NaF relative to wt PMID:32670247
- VPS52 (Vps52p): null, systematic mutation set, increased sensitivity to the lowest observed adverse effect level (LOAEL) of NaF relative to wt PMID:32670247
- MCH5 (riboflavin transporter): null, systematic mutation set, increased sensitivity to the lowest observed adverse effect level (LOAEL) of NaF relative to wt PMID:32670247
- MRPL7 (mitochondrial 54S ribosomal protein uL5m MRPL7): null, systematic mutation set, increased sensitivity to the IC25 concentration of NaF relative to wt PMID:32670247
- MSH1 (mismatch repair ATPase MSH1): null, systematic mutation set, increased sensitivity to the IC25 concentration of NaF relative to wt PMID:32670247
- PEP12 (SNAP receptor PEP12): null, systematic mutation set, increased sensitivity to the lowest observed adverse effect level (LOAEL) of NaF relative to wt PMID:32670247
- VPS28 (ESCRT-I subunit protein VPS28): null, systematic mutation set, increased sensitivity to the lowest observed adverse effect level (LOAEL) of NaF relative to wt PMID:32670247
- ERG24 (delta(14)-sterol reductase): null, systematic mutation set, increased sensitivity to the lowest observed adverse effect level (LOAEL) of NaF relative to wt PMID:32670247
- ROX3 (Rox3p): null, systematic mutation set, increased sensitivity to the lowest observed adverse effect level (LOAEL) of NaF relative to wt PMID:32670247
- PKR1 (Pkr1p): null, systematic mutation set, increased sensitivity to the IC25 concentration of NaF relative to wt PMID:32670247
- VPH2 (Vph2p): null, systematic mutation set, increased sensitivity to the lowest observed adverse effect level (LOAEL) of NaF relative to wt PMID:32670247
- YOR331C: null, systematic mutation set, increased sensitivity to the lowest observed adverse effect level (LOAEL) of NaF relative to wt PMID:32670247
- RPP1A (ribosomal protein P1 RPP1A): null, systematic mutation set, increased sensitivity to the IC25 concentration of NaF relative to wt PMID:32670247
- PDR18 (ATP-binding cassette multidrug transporter PDR18): null, systematic mutation set, increased sensitivity to the IC25 concentration of NaF relative to wt PMID:32670247
- VPS9 (guanine nucleotide exchange factor VPS9): null, systematic mutation set, increased sensitivity to the lowest observed adverse effect level (LOAEL) of NaF relative to wt PMID:32670247
- VPS34 (phosphatidylinositol 3-kinase VPS34): null, systematic mutation set, increased sensitivity to the lowest observed adverse effect level (LOAEL) of NaF relative to wt PMID:32670247
- KCS1 (inositol polyphosphate kinase KCS1): null, systematic mutation set, increased sensitivity to the lowest observed adverse effect level (LOAEL) of NaF relative to wt PMID:32670247
- VMA9 (H(+)-transporting V0 sector ATPase subunit e): null, systematic mutation set, increased sensitivity to the lowest observed adverse effect level (LOAEL) of NaF relative to wt PMID:32670247
- VPS24 (ESCRT-III subunit protein VPS24): null, systematic mutation set, increased sensitivity to the lowest observed adverse effect level (LOAEL) of NaF relative to wt PMID:32670247
- VPS69 (Dubious open reading frame; unlikely to encode a functional protein, based on available experimental and comparative sequence data; not conserved in closely related Saccharomyces species; 85% of ORF overlaps the verified gene SRP54; deletion causes a vacuolar protein sorting defect): null, systematic mutation set, increased sensitivity to the IC25 concentration of NaF relative to wt PMID:32670247
- MRPL16 (mitochondrial 54S ribosomal protein uL16m MRPL16): null, systematic mutation set, increased sensitivity to the IC25 concentration of NaF relative to wt PMID:32670247
- TAF14 (TATA-binding protein-associated factor TAF14): null, systematic mutation set, increased sensitivity to the lowest observed adverse effect level (LOAEL) of NaF relative to wt PMID:32670247
- CDC50 (aminophospholipid translocase regulatory protein CDC50): null, systematic mutation set, increased sensitivity to the lowest observed adverse effect level (LOAEL) of NaF relative to wt PMID:32670247
- PMR1 (Ca(2+)/Mn(2+)-transporting P-type ATPase PMR1): null, systematic mutation set, increased sensitivity to the lowest observed adverse effect level (LOAEL) of NaF relative to wt PMID:32670247
- TPD3 (protein phosphatase 2A structural subunit TPD3): null, systematic mutation set, increased sensitivity to the lowest observed adverse effect level (LOAEL) of NaF relative to wt PMID:32670247
- VPS27 (ESCRT-0 subunit protein VPS27): null, systematic mutation set, increased sensitivity to the lowest observed adverse effect level (LOAEL) of NaF relative to wt PMID:32670247
- RVS167 (amphiphysin): null, systematic mutation set, increased sensitivity to the IC25 concentration of NaF relative to wt PMID:32670247
- VMA10 (H(+)-transporting V1 sector ATPase subunit G): null, systematic mutation set, increased sensitivity to the lowest observed adverse effect level (LOAEL) of NaF relative to wt PMID:32670247
- SKY1 (serine/threonine protein kinase SKY1): null, systematic mutation set, increased sensitivity to the lowest observed adverse effect level (LOAEL) of NaF relative to wt PMID:32670247
- VPS16 (tethering complex subunit VPS16): null, systematic mutation set, increased sensitivity to the lowest observed adverse effect level (LOAEL) of NaF relative to wt PMID:32670247
- SRN2 (ESCRT-I subunit protein SRN2): null, systematic mutation set, increased sensitivity to the lowest observed adverse effect level (LOAEL) of NaF relative to wt PMID:32670247
- SHE4 (She4p): null, systematic mutation set, increased sensitivity to the lowest observed adverse effect level (LOAEL) of NaF relative to wt PMID:32670247
- RHO4 (Rho family GTPase RHO4): null, systematic mutation set, increased sensitivity to the lowest observed adverse effect level (LOAEL) of NaF relative to wt PMID:32670247
- MOT2 (CCR4-NOT core ubiquitin-protein ligase subunit MOT2): null, systematic mutation set, increased sensitivity to the lowest observed adverse effect level (LOAEL) of NaF relative to wt PMID:32670247
- RSR1 (Ras family GTPase RSR1): null, systematic mutation set, increased sensitivity to the lowest observed adverse effect level (LOAEL) of NaF relative to wt PMID:32670247
- CYC8 (transcription regulator CYC8): null, systematic mutation set, increased sensitivity to the IC25 concentration of NaF relative to wt PMID:32670247
- CAX4 (dolichyldiphosphatase): null, systematic mutation set, increased sensitivity to the lowest observed adverse effect level (LOAEL) of NaF relative to wt PMID:32670247
- OCH1 (initiation-specific alpha-1,6-mannosyltransferase): null, systematic mutation set, increased sensitivity to the lowest observed adverse effect level (LOAEL) of NaF relative to wt PMID:32670247
- POP2 (CCR4-NOT core DEDD family RNase subunit POP2): null, systematic mutation set, increased sensitivity to the lowest observed adverse effect level (LOAEL) of NaF relative to wt PMID:32670247
- GET2 (GET complex subunit GET2): null, systematic mutation set, increased sensitivity to the IC25 concentration of NaF relative to wt PMID:32670247
- PRS5 (ribose phosphate diphosphokinase subunit PRS5): null, systematic mutation set, increased sensitivity to the IC25 concentration of NaF relative to wt PMID:32670247
- HUR1 (Hur1p): null, systematic mutation set, increased sensitivity to the IC25 concentration of NaF relative to wt PMID:32670247
- MRP21 (mitochondrial 37S ribosomal protein bS21m MRP21): null, systematic mutation set, increased sensitivity to the IC25 concentration of NaF relative to wt PMID:32670247
- MAC1 (Mac1p): null, systematic mutation set, increased sensitivity to the IC25 concentration of NaF relative to wt PMID:32670247
- RSM27 (mitochondrial 37S ribosomal protein mS33 RSM27): null, systematic mutation set, increased sensitivity to the IC25 concentration of NaF relative to wt PMID:32670247
- CDC40 (Cdc40p): null, systematic mutation set, increased sensitivity to the lowest observed adverse effect level (LOAEL) of NaF relative to wt PMID:32670247
- COX20 (Cox20p): null, systematic mutation set, increased sensitivity to the lowest observed adverse effect level (LOAEL) of NaF relative to wt PMID:32670247
- ERG2 (C-8 sterol isomerase ERG2): null, systematic mutation set, increased sensitivity to the lowest observed adverse effect level (LOAEL) of NaF relative to wt PMID:32670247
- VMA1 (H(+)-transporting V1 sector ATPase subunit A): null, systematic mutation set, increased sensitivity to the lowest observed adverse effect level (LOAEL) of NaF relative to wt PMID:32670247
- VMA21 (Vma21p): null, systematic mutation set, increased sensitivity to the lowest observed adverse effect level (LOAEL) of NaF relative to wt PMID:32670247
- VMA3 (H(+)-transporting V0 sector ATPase subunit c): null, systematic mutation set, increased sensitivity to the lowest observed adverse effect level (LOAEL) of NaF relative to wt PMID:32670247
- COG1 (Golgi transport complex subunit COG1): null, systematic mutation set, increased sensitivity to the lowest observed adverse effect level (LOAEL) of NaF relative to wt PMID:32670247
- CCC2 (Cu(2+)-transporting P-type ATPase CCC2): null, systematic mutation set, increased sensitivity to the IC25 concentration of NaF relative to wt PMID:32670247
- GOS1 (Gos1p): null, systematic mutation set, increased sensitivity to the IC25 concentration of NaF relative to wt PMID:32670247
- GEM1 (ERMES complex Ca(2+)-binding regulatory GTPase GEM1): null, systematic mutation set, increased sensitivity to the IC25 concentration of NaF relative to wt PMID:32670247
- VPS61 (Dubious open reading frame; unlikely to encode a functional protein, based on available experimental and comparative sequence data; not conserved in closely related Saccharomyces species; 4% of ORF overlaps the verified gene RGP1; deletion causes a vacuolar protein sorting defect): null, systematic mutation set, increased sensitivity to the lowest observed adverse effect level (LOAEL) of NaF relative to wt PMID:32670247
- VPS54 (Vps54p): null, systematic mutation set, increased sensitivity to the lowest observed adverse effect level (LOAEL) of NaF relative to wt PMID:32670247
- ZWF1 (glucose-6-phosphate dehydrogenase): null, systematic mutation set, increased sensitivity to the lowest observed adverse effect level (LOAEL) of NaF relative to wt PMID:32670247
- VPS3 (CORVET complex subunit VPS3): null, systematic mutation set, increased sensitivity to the lowest observed adverse effect level (LOAEL) of NaF relative to wt PMID:32670247
- VMA7 (H(+)-transporting V1 sector ATPase subunit F): null, systematic mutation set, increased sensitivity to the lowest observed adverse effect level (LOAEL) of NaF relative to wt PMID:32670247
- RVS161 (amphiphysin-like protein RVS161): null, systematic mutation set, increased sensitivity to the lowest observed adverse effect level (LOAEL) of NaF relative to wt PMID:32670247
- VAM7 (Vam7p): null, systematic mutation set, increased sensitivity to the lowest observed adverse effect level (LOAEL) of NaF relative to wt PMID:32670247
- DOA4 (ubiquitin-specific protease DOA4): null, systematic mutation set, increased sensitivity to the lowest observed adverse effect level (LOAEL) of NaF relative to wt PMID:32670247
- BEM1 (phosphatidylinositol-3-phosphate-binding protein BEM1): null, systematic mutation set, increased sensitivity to the lowest observed adverse effect level (LOAEL) of NaF relative to wt PMID:32670247
- DID4 (ESCRT-III subunit protein DID4): null, systematic mutation set, increased sensitivity to the lowest observed adverse effect level (LOAEL) of NaF relative to wt PMID:32670247
- YKL118W: null, systematic mutation set, increased sensitivity to the lowest observed adverse effect level (LOAEL) of NaF relative to wt PMID:32670247
- PMP3 (Pmp3p): null, systematic mutation set, increased sensitivity to the lowest observed adverse effect level (LOAEL) of NaF relative to wt PMID:32670247
